Organism: Homo sapiens
Source: Harmonizome dataset GeneSigDB Published Gene Signatures
Set type: PubMedID
Association: gene-PubMedID associations by PubMedID of publication reporting gene signature
Measurement: association by data aggregation

Genes (23):
- CDC14A (cell division cycle 14A)
- CEP89 (centrosomal protein 89)
- CTNS (cystinosin, lysosomal cystine transporter)
- FAM114A2 (family with sequence similarity 114 member A2)
- GPR22 (G protein-coupled receptor 22)
- GRHL2 (grainyhead like transcription factor 2)
- LAMA3 (laminin subunit alpha 3)
- MFSD6 (major facilitator superfamily domain containing 6)
- NFE2L1 (NFE2 like bZIP transcription factor 1)
- P2RX1 (purinergic receptor P2X 1)
- PEX19 (peroxisomal biogenesis factor 19)
- PITPNA (phosphatidylinositol transfer protein alpha)
- PPP2CA (protein phosphatase 2 catalytic subunit alpha)
- PRKACA (protein kinase cAMP-activated catalytic subunit alpha)
- PSMD11 (proteasome 26S subunit, non-ATPase 11)
- SENP7 (SUMO specific peptidase 7)
- SENP8 (SUMO peptidase family member, NEDD8 specific)
- SLC30A6 (solute carrier family 30 member 6)
- SLC35A4 (solute carrier family 35 member A4)
- STX1A (syntaxin 1A)
- SYNCRIP (synaptotagmin binding cytoplasmic RNA interacting protein)
- WEE1 (WEE1 G2 checkpoint kinase)
- ZNF146 (zinc finger protein 146)

Gene set: 19755993-Table3
Study: PMID:19755993
Link: http://genesigdb.org/genesigdb/signaturedetail.jsp?signatureId=19755993-Table3
